# regulation of protein transport (GO:0051223)

Organism: Caenorhabditis elegans
Source: WormEnrichr library Coexpression Predicted GO Biological Process 2018
Set type: genes predicted for the term from their co-expression with genes already linked to it

Genes (199):
aat-3, aex-3, afd-1, apa-2, atg-2, B0198.3, bug-1, C24A8.6, cam-1, camt-1, cbp-1, cdh-3, cdh-4, ced-11, ceh-44, cfi-1, cgef-1, chd-3, che-12, che-3, ckr-2, cls-3, cnt-2, coh-1, crb-1,
cst-2, daf-1, daf-19, daf-2, daf-3, daf-4, daf-5, daf-8, dep-1, dgk-1, dlg-1, dpy-22, dpy-23, dpy-27, dre-1, dys-1, ebax-1, efn-4, egl-10, egl-19, egl-2, egl-27, egl-8, elks-1, epg-5,
epg-7, F10E7.9, F10G7.10, fmi-1, frm-1, gap-1, gap-2, gbb-1, gck-4, gcn-2, gcy-22, gex-2, glit-1, gpa-7, grdn-1, grk-2, hda-4, hecd-1, hgap-2, hif-1, hlb-1, hmr-1, hst-3.2, jac-1, jmjd-3.1,
jnk-1, jph-1, klc-2, kpc-1, lad-2, ldb-1, let-526, let-765, lgc-50, lin-12, lin-14, lin-17, lin-59, lit-1, lrch-1, lrk-1, lrp-2, lsy-12, mab-20, madd-2, magi-1, mapk-15, mgl-2, mig-10, mig-15,
mml-1, mnk-1, mrck-1, myrf-2, nca-2, npr-14, nsy-1, nurf-1, ogt-1, olrn-1, osm-1, osm-3, pac-1, par-1, pek-1, pezo-1, pha-4, phkb-1, piki-1, pkn-1, plc-1, plx-1, plx-2, pqn-80, pry-1,
ptp-3, ptrn-1, qui-1, rbc-1, rbf-1, rbg-1, rha-2, rpm-1, rrf-2, sax-2, sax-3, sax-7, sdc-3, sea-2, sec-15, sel-2, ser-3, set-16, shn-1, slo-1, sma-1, sma-9, snx-27, sor-1, spc-1,
ssl-1, stn-1, sup-37, syd-1, syd-2, syg-1, syg-2, tbc-11, ten-1, tftc-1, tln-1, tmc-1, toca-1, tol-1, tpa-1, tra-2, trr-1, tub-2, unc-10, unc-103, unc-104, unc-13, unc-14, unc-16, unc-2,
unc-26, unc-31, unc-33, unc-36, unc-40, unc-44, unc-5, unc-53, unc-68, unc-70, unc-73, unc-77, unc-79, unc-80, unc-83, vab-1, vab-10, vav-1, vps-50, Y67D8C.9, zag-1, zfh-2, zfp-1, zoo-1
